# ESR2 human tf ARCHS4 coexpression

Organism: Homo sapiens
Source: Enrichr library ARCHS4 TFs Coexp
Set type: genes whose expression correlates most with the named gene across public RNA-seq samples
Resource: http://amp.pharm.mssm.edu/archs4

Genes (299):
AC009237.8 AC240274.1 ACOT4 ACSS1 ADM2 AEN AKT1 AL589743.1 ALDH3B2 ANKRD52 ANXA9 AP1B1 AP1M2 AP1S1 APPBP2 ATG16L1 ATP1A1 ATP2C2 ATP6AP1 AVL9 B3GNT3 BAMBI BARX2 BATF BCAS3
BICDL2 BMP7 C3orf52 C6orf141 CA12 CACNA1H CALCR CASP7 CASTOR1 CCDC170 CCDC47 CDC37 CDC50B CDH1 CDS1 CELSR1 CELSR2 CENPB CH507-9B2.1 CHPF CHST1 CLTC COPG1 CORO1B CPT1A
CREB3L4 CROT CSDE1 CST5 CTBP2 CTC-575D19.1 CTSD CYB561 CYP27B1 CYP4F23P DCPH1 DDX23 DNAJC12 DNPEP DUXAP9 EEIG1 EFNA1 EIF2AK3 ELAPOR1 ELF1 ELOVL2 EMP2 EOLA1 EOLA2 EPN3
ESR1 ESRP2 EVL FAM222A FAM25A FAM50A FAM91A1 FKBP4 FOXA1 FREM2 G6PD GAPDH GATA3 GFRA1 GJD3 GREB1 GRHL1 GRHL2 GSTM3 GTPBP2 GTPBP6 HACD2 HAGHL HDLBP HID1
HIPK1 HM13 HOMER2 HOXC11 HOXC13 HOXC6 HSPA9 HUWE1 HYOU1 IDH2 IDUA IGSF3 IL17RB INPPL1 IPO4 ITPR3 KCNK15 KCNK6 KRT8 LAPTM4B LARGE1 LLGL2 LMX1B LONRF2 LRPAP1
LSR MAPK6 MBOAT1 MCCC2 MLPH MRFAP1 MROH1 MSI2 MUC6 MXD4 MXRA5 MYL12B MYO5C NAA60 NAB2 NADSYN1 NBEAL2 NBPF1 NCOA3 NECTIN2 NFE2L1 NHERF1 NHERF2 NOC2LP1 NOMO1
NOMO2 NOMO3 NOP9 NRAS NRBP1 OGDH OTOF OTUB2 P2RY2 P4HB PCGF3 PEDS1-UBE2V1 PERP PES1 PFKL PGAP6 PGLYRP2 PIGG PIK3R3 PKIB PKM PLAC1 PLCG1 PLXNA3 PLXNB2
PPP1R13B PPP2R2C PRELID1 PRMT6 PROM2 PRSS22 PRSS8 PSMD6 PTPRF PTPRH PYCR1 RAB24 RAB31 RAB5IF RAD23B RBBP7 RELL2 RET RGL2 RHOXF1P1 RHOXF1P3 RHPN1 RNF6 RP1-130H16.18 RP11-115D7.3
RP11-468E2.1 RPN1 RPS2 RPS2P5 RPS6KB1 RRM2B RTL9 RTN4RL1 S100A14 S100A16 SACK1B SCARB1 SEC16A SEC61A1 SEMA3C SEMA3F SERPINA3 SESN2 SHMT2 SIAH2 SLC10A3 SLC11A2 SLC19A2 SLC1A5 SLC22A5
SLC25A10 SLC25A6 SLC27A2 SLC35A2 SLC35B2 SLC35F6 SLC37A1 SLC38A1 SLC39A6 SLC6A9 SLC75A1 SLC9A1 SNCG SNRNP200 SPDEF SPINT2 SPPL2A SPTSSA SREBF1 ST14 STARD10 STC2 STK39 STRN4 STUB1
SULF2 SULT2B1 SYBU SYNGR2 SYTL5 TBC1D10A TBC1D30 TBC1D9 TBC1D9B TBL1X TBX2 TFF1 TJP3 TMBIM6 TMED3 TMED9 TMEM132A TMEM164 TMEM63B TMEM64 TMPRSS13 TOM1L1 TPD52L1 TPT1 TRAF7
TRIM25 TRIM33 TRIM37 TRPM7 TSPAN13 TSPAN17 TTC39A TTC7A UBE2QL1 UBL3 UGDH ULK1 USP32 VASN WASHC5 WDR72 WFS1 WWC1 WWP1 XBP1 XPOT ZFAND3 ZMYND8 ZNF217
